# negative regulation of amniotic stem cell differentiation

Organism: Macaca mulatta
Source: Gene Ontology annotations
Aspect: biological process
Evidence codes: IEA electronic annotation

Any process that stops, prevents or reduces the frequency, rate or extent of amniotic stem cell differentiation.

Genes annotated directly (1):
- REST (RE1 silencing transcription factor): involved in, IEA

Identifier: GO:2000798
Parent terms: is a negative regulation of mesenchymal stem cell differentiation; is a regulation of amniotic stem cell differentiation
Regulates: negatively regulates amniotic stem cell differentiation
